# chromosome organization (GO:0051276)

Organism: Caenorhabditis elegans
Source: WormEnrichr library Coexpression Predicted GO Biological Process 2018
Set type: genes predicted for the term from their co-expression with genes already linked to it

Genes (136):
- aap-1 (SH2 domain-containing protein)
- ani-1 (Anillin-like protein 1)
- apc-1 (Anaphase-promoting complex subunit 1)
- apc-17 (Anaphase-promoting complex subunit 1)
- apr-1 (Adenomatous polyposis coli protein;Adenomatous polyposis coli protein-related protein 1)
- aspm-1 (Calponin-homology (CH) domain-containing protein)
- athp-2 (Bromodomain adjacent to zinc finger domain protein 1A)
- atl-1 (Serine/threonine-protein kinase ATR;non-specific serine/threonine protein kinase)
- bmk-1 (Kinesin-like protein)
- cdt-2 (WD_REPEATS_REGION domain-containing protein)
- ced-3 (Cell death protein 3 subunit p17)
- cep-1 (Transcription factor cep-1)
- cku-70 (Ku domain-containing protein)
- clk-2 (Telomere length regulation protein clk-2)
- coh-4 (Rad21/Rec8-like protein C-terminal eukaryotic domain-containing protein)
- cpb-3 (Cytoplasmic polyadenylation element-binding protein 3)
- cye-1 (G1/S-specific cyclin-E)
- cyk-4 (Rac GTPase-activating protein 1)
- cyp-31A3 (CYtochrome P450 family)
- czw-1 (Centromere/kinetochore protein zw10 homolog)
- dcr-1 (Death-promoting deoxyribonuclease)
- dna-2 (DNA replication ATP-dependent helicase/nuclease DNA2)
- drh-3 (Helicase ATP-binding domain-containing protein)
- drp-1 (Dynamin-1-like protein drp-1)
- ect-2 (Protein ECT2)
- efl-1 (E2F/DP family winged-helix DNA-binding domain-containing protein)
- ego-1 (RNA-directed RNA polymerase)
- emb-5 (Suppressor of Ty 6 homolog)
- eri-1 (3'-5' exonuclease eri-1)
- F25G6.9 (Signal recognition particle 14 kDa protein)
- F52C6.3 (Ubiquitin-like domain-containing protein)
- F56D2.2 (RBR-type E3 ubiquitin transferase)
- fcd-2 (FANCD2)
- gla-3 (C3H1-type domain-containing protein)
- gld-3 (Defective in germ line development protein 3)
- glp-1 (glp-1/Notch intracellular domain)
- gon-4 (GON-4-like protein)
- hat-1 (Histone acetyltransferase type B catalytic subunit)
- hcf-1 (Host cell factor homolog hcf-1)
- hcp-1 (HoloCentric chromosome binding Protein)
- hcp-2 (HoloCentric chromosome binding Protein)
- hcp-4 (HoloCentric chromosome binding Protein)
- him-1 (Structural maintenance of chromosomes protein 1)
- him-17 (High Incidence of Males (increased X chromosome loss))
- hira-1 (Protein HIRA;Protein HIRA-like C-terminal domain-containing protein)
- hrde-1 (Argonaute protein hrde-1)
- hsr-9 (Protein hsr-9)
- htp-3 (HORMA domain-containing protein)
- icp-1 (Inner centromere protein ARK-binding domain-containing protein)
- ifet-1 (Translational repressor ifet-1)
- ima-1 (Importin subunit alpha-1)
- ima-2 (Importin subunit alpha-2)
- imb-3 (Importin N-terminal domain-containing protein)
- ints-1 (Integrator complex subunit 1 RPB2-binding domain-containing protein)
- ints-2 (INTegrator complex Subunit homolog)
- isw-1 (Chromatin-remodeling complex ATPase chain isw-1)
- K12D12.5 (RNase H domain-containing protein)
- kca-1 (Kinesin Cargo Adaptor)
- klp-18 (Kinesin motor domain-containing protein)
- klp-19 (Kinesin-like protein klp-19)
- let-99 (Protein let-99)
- lex-1 (Tat-binding homolog 7)
- mcm-10 (Protein MCM10 homolog)
- mel-28 (Protein mel-28)
- mes-4 (Histone-lysine N-methyltransferase mes-4)
- met-2 (Histone-lysine N-methyltransferase met-2)
- mre-11 (Double-strand break repair protein mre-11)
- msh-2 (DNA mismatch repair proteins mutS family domain-containing protein)
- msh-5 (MutS protein homolog 5)
- msh-6 (DNA mismatch repair protein)
- mtr-4 (mRNA transport homolog 4)
- mus-101 (BRCT domain-containing protein)
- mut-14 (RNA helicase)
- mut-7 (Exonuclease mut-7)
- nasp-2 (Tetratricopeptide SHNi-TPR domain-containing protein)
- nmy-2 (Myosin-11)
- nop-1 (Pseudocleavage protein nop-1)
- nos-1 (Nanos-type domain-containing protein)
- npp-10 (Nuclear pore complex protein Nup98)
- npp-14 (Nuclear pore complex protein 14)
- npp-15 (Nuclear pore complex protein 15)
- npp-21 (TPR_MLP1_2 domain-containing protein)
- npp-3 (Nuclear Pore complex Protein)
- npp-5 (Nuclear pore complex protein 5)
- npp-6 (NUP160 middle TPR domain-containing protein)
- npp-9 (Nuclear Pore complex Protein)
- ntl-2.2 (NOT2/NOT3/NOT5 C-terminal domain-containing protein)
- orc-1 (Origin recognition complex subunit 1)
- par-4 (Serine/threonine-protein kinase par-4)
- parg-1 (Poly(ADP-ribose) glycohydrolase 1;poly(ADP-ribose) glycohydrolase)
- pash-1 (DRBM domain-containing protein)
- pgap-1 (GPI inositol-deacylase)
- pig-1 (Maternal embryonic leucine zipper kinase)
- plk-1 (Serine/threonine-protein kinase plk-1)
- pold-1 (DNA polymerase delta catalytic subunit)
- pole-1 (DNA polymerase epsilon catalytic subunit)
- polq-1 (DNA polymerase theta)
- prg-1 (Piwi-like protein 1)
- puf-8 (PUM-HD domain-containing protein)
- rad-50 (DNA repair protein rad-50;Zinc-hook domain-containing protein)
- rcor-1 (REST corepressor rcor-1)
- rga-3 (Rho-GAP domain-containing protein)
- rme-2 (EGF-like domain-containing protein)
- rod-1 (Kinetochore-associated protein rod-1)
- rpn-2 (26S proteasome non-ATPase regulatory subunit 1)
- rrf-3 (RNA-directed RNA polymerase)
- rsa-2 (Regulator of spindle assembly protein 2)
- rtel-1 (Regulator of telomere elongation helicase 1 homolog)
- scc-1 (Sister chromatid cohesion protein 1)
- scc-3 (Cohesin subunit scc-3)
- sep-1 (Separin homolog sep-1)
- sin-3 (Paired amphipathic helix protein sin-3)
- sinh-1 (Stress-activated map kinase-interacting protein 1 homolog)
- smc-4 (Structural maintenance of chromosomes protein 4)
- smgl-2 (ATP-dependent RNA helicase DHX34)
- spd-1 (Protein regulator of cytokinesis 1)
- spd-5 (Spindle-defective protein 5)
- spt-16 (FACT complex subunit spt-16)
- sqv-5 (Chondroitin sulfate synthase sqv-5;Hexosyltransferase)
- such-1 (Suppressor of spindle checkpoint defect 1)
- sun-1 (Sun domain-containing protein 1)
- T16G12.6 (Exportin-T)
- tbcd-1 (Tubulin-specific chaperone D)
- tbck-1 (TBC domain-containing protein kinase-like protein)
- tim-1 (Protein timeless homolog)
- tpp-2 (Tripeptidyl-peptidase 2)
- uba-2 (SUMO-activating enzyme subunit uba-2)
- ubr-5 (E3 ubiquitin-protein ligase UBR5)
- wee-1.3 (Membrane-associated tyrosine- and threonine-specific cdc2-inhibitory kinase wee-1.3)
- wrn-1 (ATP-dependent helicase wrn-1)
- xpf-1 (DNA repair endonuclease XPF)
- Y57A10A.31 (RING-type domain-containing protein)
- zen-4 (Kinesin-like protein)
- zwl-1 (Protein zwilch homolog)
- zyg-12 (Zygote defective protein 12)
- zyg-9 (Zygote defective protein 9)
